Organism: Homo sapiens
Source: Harmonizome dataset CCLE Cell Line Proteomics
Set type: cell line
Association: gene-cell line associations by differential expression of genes across cell lines
Measurement: protein expression by mass spectrometry

Genes (324):
BNIP2, CPVL, TUBG1, PPP3R1, MRTFA, ADGRE5, MGRN1, SSBP3, IKBIP, SNTB1, ARMC9, SCN11A, AKR1B1, STXBP1, RCAN1, PLEKHA5, ITGA1, RBM15B, FAM114A1, EFNB1, TRPV2, MICA, MRNIP, ATPAF2, NT5E,
FCHSD2, TWNK, PHYH, ABHD13, CDKAL1, CLYBL, ART4, CDC42EP2, YOD1, NOP58, MRPS33, DLG1, HAUS7, PTPN1, FHL2, TBC1D2, MGAT5, RBM19, DDX3Y, SLC52A2, NAPG, TOM1L1, TPCN1, IFI35, MRPS17,
NLE1, CHD8, KRIT1, PNO1, PHF1, HLA-DRB1, CCN2, DUSP3, NOCT, ILRUN, USP11, GCA, TPBG, DNAJC16, LRP4, LRP12, RGS19, CDC5L, LEMD3, METTL9, GPD2, ENOSF1, SPIRE1, SLC25A29, CROT,
MYO1C, SUB1, CNRIP1, DARS1, ACADSB, PRKCA, IGF2BP1, SLX9, GALM, PSMD12, APOA1, CDC50A, RPL36AL, CACYBP, PTGES3, PIK3R1, PLIN4, ZFP64, IL13RA2, MCU, ARFGAP3, NAV2, LYN, KHDC4, BEND5,
IP6K1, TOP1, SAXO6, SHKBP1, NFXL1, NDUFB3, PCYT2, TGFBR1, STK38L, DSE, DYNC2I2, NOL3, BORCS7, RAB34, ARHGAP17, EHD4, LOX, PPP1R3D, CTH, ACAA1, STK11IP, PM20D2, IFT54, SRP54, ABHD12,
DCAKD, RAC1, SLC25A46, BOD1L1, MINDY1, STAU2, LTV1, SNX24, PEX19, DBT, RAB14, TCEA2, ACBD6, TGFB1I1, ELMO1, ACP1, XPO1, CIAO3, NME2, CLK1, KANSL2, AAAS, RO60, PAFAH1B1, JUND,
TUBGCP6, RAB11FIP3, TPM2, TNRC18P2, GCC1, B3GNT2, RABGGTB, RBM4, ITPRIP, SSR4, ACOT9, URI1, UBE2S, TGIF1, STX18, HSPA9, PTTG1, MIEF1, UBE2A, KCNK1, DNAJC7, CCDC71, CTNNA2, PFDN6, ITFG2,
RPS15, CAPNS1, SLC4A1AP, ESCO1, GLS, ZC3HAV1, GCC2, METTL16, PLIN3, TMEM132A, CEACAM5, CUTA, WBP11, OBI1, TGM2, NAXE, CAPN5, HAUS5, RTF1, PRKAB1, SETX, GORASP2, CRYBG1, POFUT1, SNX25,
PRKCB, DBNL, NUMBL, SERPINE2, SLMAP, KCNMA1, RAD51, DCUN1D3, PEX26, PIP4K2B, PPP1R7, MSANTD4, TSEN54, ABCC3, SART3, ATP5PB, PRKRA, TAMM41, TAPBP, SMIM7, KIF5C, ATAD3B, TOP2B, NIFK, SCO1,
TRADD, GFM2, PIBF1, ZNF597, PRKAR2A, PDCD5, WARS1, NELFCD, N4BP2L2, POGLUT3, BTK, STRAP, CPS1, PRXL2A, CSNK2A1, CFAP97, BCORL1, LONP1, RNF170, MCCC1, PPP4R1, RAB28, RPS7, TUBA4A, SMARCA4,
MTPAP, STK17B, PI4KAP2, RAD54B, ATF3, SPRYD3, HNRNPH1, CCDC102A, DHX35, RETREG3, VPS37B, GPX8, R3HDM2, FAT4, EHHADH, CDC42, MALT1, CAV1, TSLIG3A, AUH, TMEM41A, RBMX2, TENM3, ACY1, POC1B-GALNT4,
TMEM43, ADD1, FBXO28, TXNL4B, LSM7, DCHS2, CCDC126, KLF3, MARCHF6, EFHB, PELO, SESN2, CRIM1, RP9, TNPO1, MSTO1, PUS1, SYNPO, NDC1, LUM, CTBS, KTI12, E2F4, TSC22D4, WDR74,
SRXN1, ACBD3, LCP1, WDR62, UQCRFS1, DNMT3B, ZNF608, ERO1B, RAB3B, MYO19, TOR1AIP2, ID1, CBLL1, DGS2, CCNDBP1, ZNF3, GBP1, MAPRE1, MACF1, TOE1, CCDC9B, LIFR, ATP6AP1, NHSL1

Gene set: MDAMB453_BREAST
Invasive Breast Carcinoma cell line (Cancer Cell Line Encyclopedia)
Link: https://depmap.org/portal/cell_line/MDAMB453_BREAST
